Organism: Homo sapiens
Source: GeneSigDB
Tissue: Ovarian
Study organism: Human
Platform: Illumina HumanWG 6 V3
Source paper: PMID 20081105, Table41

Genes (24):
ABL2 ACVR1 ADAM10 AHR ATXN1 BNC2 CAMSAP2 CD164 DCUN1D4 EFNB2 EIF5A2 EVI5 GPRASP2 MBNL2 NAMPT PDGFRA PLCG1 PLOD2 SBDS SMAD7 SNAP23 SP3 YWHAG ZHX1

Signature: Breast_Nagaraja10_25genes_mir-182Knockdown
Table 4. Top 25 mir-182 predicted target genes that were underexpressed in clear cell ovarian cancer and up-regulated after mir-182 knockdown
